Organism: Homo sapiens
Source: Gene Ontology annotations
Aspect: molecular function
Evidence codes: IBA biological aspect of ancestor; IEA electronic annotation; IMP mutant phenotype; ISS sequence or structural similarity; NAS non-traceable author statement; TAS traceable author statement

Genes annotated directly (12):
- SURF1: enables, IEA
- COX7B: enables, TAS PMID:8382530
- COX5A: enables, TAS PMID:2853101
- COX8A: enables, TAS PMID:2543673
- COX5B: enables, TAS PMID:1646156
- COX7A1: contributes to, IEA | enables, TAS PMID:1327965
- COX4I1: enables, TAS PMID:2157630
- MT-CO2: contributes to, IMP PMID:10486321; IBA | enables, NAS PMID:2550900; IEA; ISS
- MT-CO3: contributes to, IBA | enables, IEA; ISS
- COX7A2L: enables, TAS PMID:9418891
- MT-CO1: contributes to, IMP PMID:12140182; IBA | enables, IEA; ISS
- COX6B1: enables, NAS PMID:2172092

Complexes and other annotated entities (1):
- Mitochondrial respiratory chain complex IV: enables, NAS PMID:30030519

GO term: cytochrome-c oxidase activity
Catalysis of the reaction: 4 Fe(II)-[cytochrome c] + O2 + 8 H+(in) = 4 Fe(III)-[cytochrome c] + 2 H2O + 4 H+(out).
Identifier: GO:0004129
Synonyms: cytochrome c oxidase activity
Parent terms: is a electron transfer activity; is a proton transmembrane transporter activity; is a oxidoreduction-driven active transmembrane transporter activity; is a oxidoreductase activity, acting on a heme group of donors; is a active monoatomic ion transmembrane transporter activity
